Organism: Schizosaccharomyces pombe
Source: Gene Ontology annotations
Aspect: molecular function
Evidence codes: IBA biological aspect of ancestor

Genes annotated directly (1):
- vhc1 (vacuolar membrane cation-chloride cotransporter Vhc1): enables, IBA

GO term: potassium:chloride symporter activity
Enables the transfer of a solute or solutes from one side of a membrane to the other according to the reaction: K+(out) + Cl-(out) = K+(in) + Cl-(in).
Identifier: GO:0015379
Parent terms: is a potassium ion transmembrane transporter activity; is a chloride:monoatomic cation symporter activity
